# MOSPD3

Organism: Homo sapiens
Source: miEAA, NPInter mature

microRNAs (8):
- hsa-miR-15b-5p
- hsa-miR-16-1-3p
- hsa-miR-195-3p
- hsa-miR-424-5p
- hsa-miR-491-3p
- hsa-miR-497-3p
- hsa-miR-503-3p
- hsa-miR-877-3p
